chr1 148023263 148024058
Gallus gallus, miEAA, miRBase Cluster precursor

microRNAs (6):
- gga-mir-17
- gga-mir-18a
- gga-mir-19a
- gga-mir-19b
- gga-mir-20a
- gga-mir-92-1
